Organism: Homo sapiens
Source: ChEA3 tissue library, hematopoietic
Content: genes co-expressed with the factor in samples of this tissue

Co-expressed genes (300):
RP11-113K21.1, RP11-730A19.7, ACAD11, ZDHHC5, INSYN2A, SDR42E1, OR2B7P, OR2B8, AF213884.1, AC010132.11, RP11-56O18.1, ZSCAN29, CYCSP23, SOX10, AC066692.3, TMPOP2, RP11-272G22.2, C1GALT1P2, RP11-267M23.5, RP11-90D4.4, ZNF705B, AP000344.4, RP11-282M16.1, FUNDC2P2, SDAD1P4,
RP11-585F1.8, KRT8P25, RP11-343C2.7, ZNF705G, RP11-158I9.1, RGL1, DCSTAMP, AC006042.8, AGGF1P10, RP11-325L12.3, FLVCR2, MANEAL, AC006499.2, HMGB1P41, LYPLA2P1, C4orf51, RP11-77P16.1, MTCO1P19, RP11-584P21.4, COX6CP12, AC005077.14, RP11-436P7.1, AC010878.3, ZNF705EP, NUFIP1P1,
C1DP5, VPS33B, ALOX12P2, IGLL1, DUX4L26, RP11-746M1.8, TATDN2, XXCOS-LUCA11.5, PMPCAP1, PEF1, CPLX3, ABHD4, CNOT7P1, EFNB2, TRBJ2-1, ZDHHC9, BCR, CFAP100, RP11-131K17.1, OR4G4P, NSUN7, PUSL1, GOLGA6L11P, MLXIP, TRBJ2-2,
RP3-415N12.1, AC004941.5, AC092568.1, RP11-778D9.9, MAT1A, SPEF1, SDHDP2, USP9YP20, MTCO1P17, ZNF736, PPM1D, NOP2, TSEN15, HMGB2P1, AP000797.2, AC138645.1, RP11-781M16.1, SPRYD3, RARRES2P2, PPIAL4D, MTCO3P28, RPS6KC1, GNB3, LARGE2, TAF11,
SPRED2, ABLIM2, NDUFS5P3, SPTLC1P4, RP3-340H11.2, ACTR8, GNAI1, PGS1, ZNF527, IFTAP, ACTG1P23, CHD3, TCOF1, MAP1A, F8A3, RP11-51L5.7, MYO18A, RP11-162A23.5, PPIAL4C, CPQ, UBA1, RP11-64B16.2, RP11-537I16.2, ASTE1, RP11-754I20.3,
RP11-96J19.1, RP11-420J11.1, SYNJ1, KIF13B, ZNF555, IGHV1OR15-3, CNGA4, RPL23AP49, CD9, FOXN3, CNNM3, ZNF326, ZNF609, TVP23B, ZNF92P1Y, DCAF12L1, ELP5, DCUN1D4, TACC3, TYW2, HUWE1, DPEP3, GAPDHP41, FRG2C, RP11-224P11.1,
SSR1P2, DYNC1I2P1, EIF4E3, LINC03124, KLRF2, SAFB, HLA-DPB1, RP11-680L20.1, RP11-335F8.2, ZNF799, HCFC1, STRN, MECR, PTDSS2, OR1L6, TMEM42, EFTUD2, CIITA, RP11-153M7.1, MAP3K8, KRT18P65, TPMTP2, GNMT, TRIM34, DOCK2,
ZNF256, MED13L, TEX21P, OR4K12P, ZNF699, ZMIZ1, TLK2, MED16, KLHL11, AC026348.1, GTF2H4, CHERP, DOK3, RP11-397P13.6, NT5C2, OR4A6P, DRG2, RUSF1, RP11-115C21.4, RP11-274B21.13, SF1, RPL21P112, DHX40P1, OR2T29, ALG13,
RP11-252I14.2, MARK4, TESK1, C6orf120, CUX1, TMX4, ARHGAP25, C1QTNF3, INTS1, RP11-404E12.1, NF1P9, AIP, MTATP6P13, PTPN18, TCEAL7, POM121, MAP1S, MACF1, PAG1, OR5BS1, TRMO, HMGN2P47, TRIM54, NCSTN, CTC-352P4.1,
DLG1, RPS23P9, HNRNPUL1, RP11-274M17.2, TRAK1, MTCO1P3, USP10, RP11-265D19.6, EWSR1, NDUFB4P4, OFD1P3Y, GPATCH8, CD99, DIABLO, RP5-935K16.2, DDX49, RP11-220I1.4, RP11-274B21.1, CHCHD3P3, DHRS4, RP11-829H16.1, GATAD2A, TOP2B, ATP5MC1P7, MTRR,
SRCAP, CTC-471F3.5, HNRNPUL2-BSCL2, AC072061.2, RASGRP2, EDC3, PIK3R1, CD38, NUMA1, KMT2D, C16orf96, RP11-65N13.6, MTA1, HNRNPA1P18, DAGLB, MLLT6, SUSD1, SNRPD2P1, REPIN1, POGZ, BAHCC1, FUOM, FOXRED1, CHD1, ELP3,
FAHD1, RP4-687K1.2, VPREB1, AHDC1, DUSP26, GIT2, HNRNPDL, TAF15, TRBV7-3, CNOT3, HSP90AA1, SLAIN2, ABHD17B, MTND1P15, BBS9, RAMACL, RP11-565P22.6, BAAT, WDTC1, DHX40, ZDHHC4, LDLRAD4, RBM15, XYLT1, SYNGAP1

Transcription factor: SCMH1 (Scm polycomb group protein homolog 1)
